Organism: Homo sapiens
Source: miEAA, miRWalk Pathways mature

microRNAs (193):
hsa-miR-20b-5p, hsa-miR-146a-5p, hsa-miR-25-3p, hsa-miR-199a-3p, hsa-miR-34a-5p, hsa-miR-1285-3p, hsa-miR-125b-5p, hsa-miR-374b-5p, hsa-miR-520g-3p, hsa-miR-365a-3p, hsa-miR-9-5p, hsa-miR-133a-3p, hsa-miR-302a-3p, hsa-miR-125a-5p, hsa-miR-205-5p, hsa-miR-210-3p, hsa-miR-338-3p, hsa-miR-378a-3p, hsa-miR-18a-5p, hsa-miR-122-5p, hsa-miR-93-5p, hsa-miR-383-5p, hsa-miR-30a-3p, hsa-miR-302c-3p, hsa-miR-16-5p,
hsa-miR-223-3p, hsa-miR-451a, hsa-miR-191-5p, hsa-miR-199b-5p, hsa-miR-326, hsa-miR-150-5p, hsa-miR-183-5p, hsa-miR-520h, hsa-miR-608, hsa-miR-605-5p, hsa-miR-612, hsa-miR-132-3p, hsa-miR-449c-5p, hsa-let-7b, hsa-miR-372-3p, hsa-miR-93-3p, hsa-miR-296-3p, hsa-miR-138-5p, hsa-miR-766-3p, hsa-miR-214-3p, hsa-miR-330-3p, hsa-miR-429, hsa-miR-124-3p, hsa-miR-320b, hsa-miR-1229-3p,
hsa-miR-520a-3p, hsa-miR-484, hsa-miR-181d-5p, hsa-let-7a-5p, hsa-miR-519b-3p, hsa-miR-92b-3p, hsa-miR-380-5p, hsa-miR-30c-5p, hsa-miR-373-3p, hsa-miR-148a-3p, hsa-miR-215-5p, hsa-miR-135a-5p, hsa-miR-10a-5p, hsa-miR-32-5p, hsa-miR-485-5p, hsa-miR-7-5p, hsa-miR-200c-3p, hsa-miR-106a-5p, hsa-miR-34b-5p, hsa-miR-101-3p, hsa-miR-182-5p, hsa-miR-519d-3p, hsa-miR-149-3p, hsa-miR-16-1-3p, hsa-miR-141-3p,
hsa-miR-324-5p, hsa-miR-345-5p, hsa-miR-505-5p, hsa-miR-200b-3p, hsa-miR-146b-5p, hsa-miR-423-5p, hsa-miR-449b-5p, hsa-miR-193b-3p, hsa-miR-17-5p, hsa-miR-30a-5p, hsa-miR-519c-3p, hsa-miR-515-3p, hsa-miR-143-3p, hsa-miR-1-3p, hsa-miR-26a-5p, hsa-miR-503-5p, hsa-miR-335-5p, hsa-miR-27a-3p, hsa-let-7f-5p, hsa-miR-302d-3p, hsa-miR-106b-5p, hsa-miR-21-5p, hsa-miR-296-5p, hsa-miR-622, hsa-miR-22-3p,
hsa-miR-181a-5p, hsa-miR-140-5p, hsa-miR-572, hsa-miR-30d-5p, hsa-miR-548d-3p, hsa-miR-331-3p, hsa-miR-3929, hsa-miR-942-5p, hsa-miR-20a-5p, hsa-miR-19a-3p, hsa-miR-34b-3p, hsa-miR-145-5p, hsa-miR-195-5p, hsa-miR-155-5p, hsa-miR-299-5p, hsa-miR-15a-5p, hsa-miR-19b-1-5p, hsa-miR-147a, hsa-miR-363-3p, hsa-miR-615-3p, hsa-let-7d-5p, hsa-miR-744-5p, hsa-let-7b-5p, hsa-miR-23b-3p, hsa-miR-361-5p,
hsa-miR-26b-5p, hsa-miR-107, hsa-miR-24-3p, hsa-miR-424-5p, hsa-miR-99a-5p, hsa-miR-149-5p, hsa-miR-29c-3p, hsa-miR-133b, hsa-miR-192-5p, hsa-miR-96-5p, hsa-miR-181c-5p, hsa-miR-519e-3p, hsa-miR-148b-3p, hsa-miR-196a-5p, hsa-miR-877-3p, hsa-miR-425-5p, hsa-miR-92a-3p, hsa-miR-204-5p, hsa-miR-100-5p, hsa-miR-654-3p, hsa-miR-203a-3p, hsa-miR-222-3p, hsa-miR-298, hsa-miR-454-3p, hsa-let-7c-5p,
hsa-miR-559, hsa-miR-19b-3p, hsa-miR-128-3p, hsa-miR-320a-3p, hsa-miR-675-5p, hsa-miR-423-3p, hsa-miR-520b-3p, hsa-miR-212-3p, hsa-miR-378a-5p, hsa-miR-221-3p, hsa-miR-186-5p, hsa-miR-18a-3p, hsa-let-7c, hsa-miR-657, hsa-miR-497-5p, hsa-miR-504-5p, hsa-miR-181b-5p, hsa-miR-301b-3p, hsa-miR-639, hsa-miR-362-3p, hsa-miR-28-5p, hsa-miR-103a-3p, hsa-miR-208b-3p, hsa-miR-208a-3p, hsa-miR-15b-5p,
hsa-miR-217-5p, hsa-miR-519a-3p, hsa-miR-1260b, hsa-miR-455-3p, hsa-miR-134-5p, hsa-miR-542-5p, hsa-miR-769-5p, hsa-miR-483-5p, hsa-miR-199a-5p, hsa-miR-130b-3p, hsa-let-7g-5p, hsa-miR-126-3p, hsa-miR-10b-5p, hsa-miR-18b-5p, hsa-miR-29b-3p, hsa-miR-98-5p, hsa-miR-34c-5p, hsa-miR-449a

microRNA set: hsa05219 Bladder cancer
